# SARCOLYSIN

Organism: Homo sapiens
Source: DGIdb

Targets (5):
- ALDH1A1 (aldehyde dehydrogenase 1 family member A1): DTC
- CBX1 (chromobox 1): DTC
- EHMT2 (euchromatic histone lysine methyltransferase 2): DTC
- KDM4E (lysine demethylase 4E): DTC
- MAPT (microtubule associated protein tau): DTC
